Organism: Rattus norvegicus
Source: Gene Ontology annotations
Aspect: biological process
Evidence codes: IDA direct assay; IEA electronic annotation; ISO sequence orthology

Genes annotated directly (7):
- Agrn (agrin): involved in, IDA PMID:17870250
- Fezf2 (Fez family zinc finger 2): acts upstream of or within, ISO
- Kif21a (kinesin family member 21A): involved in, IEA; ISO
- Mycbp2 (MYC binding protein 2): involved in, IEA; ISO
- Nova2 (NOVA alternative splicing regulator 2): involved in, ISO
- Tbr1 (T-box brain transcription factor 1): acts upstream of or within, ISO
- Ythdf1 (YTH N6-methyladenosine RNA binding protein F1): involved in, IEA; ISO

Further genes annotated to more specific terms (5):
Atoh7 Robo3 Slit2 Pou4f2 Tubb2b

GO term: regulation of axon guidance
Any process that modulates the frequency, rate or extent of axon guidance.
Identifier: GO:1902667
Synonyms: regulation of axon pathfinding
Parent terms: is a regulation of neuron projection development; is a regulation of chemotaxis
Regulates: regulates axon guidance
Child terms with annotated genes: regulation of retinal ganglion cell axon guidance (3); negative regulation of axon guidance (1); positive regulation of axon guidance (3)
